Set: 2'-Deoxyinosine triphosphate
Species: Homo sapiens
Database: Harmonizome dataset HMDB Metabolites of Enzymes
Link: http://www.hmdb.ca/metabolites/HMDB03537
Set type: metabolite
Association: protein-metabolite associations by manual literature curation
Measurement: association by literature curation

Genes (8):
- NME6 (NME/NM23 nucleoside diphosphate kinase 6)
- NME2 (NME/NM23 nucleoside diphosphate kinase 2)
- NME7 (NME/NM23 family member 7)
- NME1 (NME/NM23 nucleoside diphosphate kinase 1)
- NME4 (NME/NM23 nucleoside diphosphate kinase 4)
- NME5 (NME/NM23 family member 5)
- ITPA (inosine triphosphatase)
- NME3 (NME/NM23 nucleoside diphosphate kinase 3)
